Relations of Homo sapiens RIN2 in curated interaction databases, through Pathway Commons

RIN2 interacts with ANKS1B (BioGRID) [PMID 33961781]; APEX1 (BioGRID) [PMID 28986522]; ARC (BioGRID) [PMID 33961781]; BIN1 (HPRD) [PMID 12972505]; CDK3 (BioGRID) [PMID 36736316]; CDKN2A (IntAct/BioGRID) [PMID 17955473]; EGFR (IntAct/BioGRID) [PMID 16273093]; ELAVL1 (BioGRID) [PMID 19322201]; ERBB2 (IntAct/BioGRID) [PMID 16273093]; ESR2 (BioGRID) [PMID 29509190]; GKAP1 (BioGRID) [PMID 33961781]; HNRNPL (BioGRID) [PMID 28611215]; HRAS (IntAct/BioGRID) [PMID 34591612]; NAA10 (IntAct/BioGRID) [PMID 28514442, 33961781]; NAA11 (IntAct/BioGRID) [PMID 28514442, 33961781]; NRAS (IntAct) [PMID 34591642]; PRKN (BioGRID) [PMID 35256949]; RAB5A (BioGRID/HPRD) [PMID 11733506, 12972505]; RAB5B (BioGRID/HPRD) [PMID 11733506]; RAB5C (HPRD) [PMID 12972505]; RPS6KB1 (BioGRID) [PMID 36736316]; RPS6KB2 (BioGRID) [PMID 36736316]; STK3 (BioGRID) [PMID 36736316]; STK4 (BioGRID) [PMID 36736316]; VIRMA (BioGRID) [PMID 29507755].